# increased circulating phosphate level

Organism: Mus musculus (genes given as human orthologs)
Source: Harmonizome dataset MPO Gene-Phenotype Associations
Set type: phenotype
Association: gene-phenotype associations from phenotyping studies of knockout mice
Measurement: association by various assays depending on phenotype

Genes (31):
ABCB4, ACVR1B, ARRB2, CASR, COL4A5, COX19, FAM117B, FGF23, GALC, GALNT3, GCM2, GNAS, KL, MCF2L, MYSM1, NPTN, PHOSPHO1, PIK3C2A, PITX3, RPL38, RRM2B, SATB2, SFRP1, SLC16A2, SLC25A4,
SLC38A10, SLC4A1, TFAP2B, TMEM68, WWOX, ZNF175

Link: http://www.informatics.jax.org/searches/Phat.cgi?id=MP:0001566
